Gene set: prkaa2
Species: Homo sapiens
Database: Harmonizome dataset GeneRIF Biological Term Annotations
Description: protein kinase, AMP-activated, alpha 2 catalytic subunit. The protein encoded by this gene is a catalytic subunit of the AMP-activated protein kinase (AMPK). AMPK is a heterotrimer consisting of an alpha catalytic subunit, and non-catalytic beta and gamma subunits. AMPK is an important energy-sensing enzyme that monitors cellular energy status. In response to cellular metabolic stresses, AMPK is activated, and thus phosphorylates and inactivates acetyl-CoA carboxylase (ACC) and beta-hydroxy beta-methylglutaryl-CoA reductase (HMGCR), key enzymes involved in regulating de novo biosynthesis of fatty acid and cholesterol. Studies of the mouse counterpart suggest that this catalytic subunit may control whole-body insulin sensitivity and is necessary for maintaining myocardial energy homeostasis during ischemia. [provided by RefSeq, Jul 2008] (NCBI Entrez Gene Database, 5563)
Set type: biological term
Association: gene-biological term associations from literature-supported statements describing functions of genes
Measurement: association by literature curation

Genes (2):
PRKAA2 PRKAG3
